# Flemming body

Organism: Drosophila melanogaster
Source: Gene Ontology annotations
Aspect: cellular component
Evidence codes: IEA electronic annotation

A cell part that is the central region of the midbody characterized by a gap in alpha-tubulin staining. It is a dense structure of antiparallel microtubules from the central spindle in the middle of the intercellular bridge.

Genes annotated directly (2):
- Rala (Ras-like protein A): located in, IEA
- lky (leaky): located in, IEA

Identifier: GO:0090543
Parent terms: is a cellular anatomical structure; part of midbody
